Organism: Caenorhabditis elegans
Source: WormEnrichr library RNAi Phenotypes WormBase 2018
Set type: genes associated with a phenotype

Genes (41):
npp-6, his-65, lmn-1, npp-1, npp-7, npp-13, npp-9, his-19, eif-2alpha, his-33, tag-342, pole-1, npp-2, his-47, lpin-1, mcm-4, his-68, his-7, his-57, baf-1, knl-2, pri-2, npp-4, Y10G11A.1, nekl-1,
his-43, npp-19, npp-20, adsl-1, his-61, sas-5, npp-3, npp-10, npp-11, npp-8, his-30, spt-16, Y95B8A.4, snr-6, Y71G12B.5, rack-1

Gene set: nuclear morphology variation early emb WBPhenotype:0001026
